# polycystic liver disease

Organism: Xenopus laevis
Source: Alliance of Genome Resources disease annotations
Evidence codes: IEA electronic annotation

A liver disease that is characterized by the presence of multiple cysts located in the liver.

Associated genes (2):
- ganab.L (glucosidase II alpha subunit L homeolog): implicated via orthology, IEA based on GANAB (Hsa)
- ganab.S (glucosidase II alpha subunit S homeolog): implicated via orthology, IEA based on GANAB (Hsa)

Further genes annotated to more specific terms (7):
prkcsh.S, lrp5.L, sec63.S, sec63.L, prkcsh.L, hdac6.L, alg8.S

Identifier: DOID:0050770
Synonyms: congenital cystic disease of liver; congenital cystic liver disease; congenital hepatic cyst; fibrocystic liver disease
Parent terms: is a autosomal dominant disease; is a liver disease; is a Cysts
Child terms with annotated genes: polycystic liver disease 2 (2); polycystic liver disease 3 (1); polycystic liver disease 4 (1); polycystic liver disease 1 (4)
